beta-Cell Mass Regulation
Homo sapiens, Enrichr library Elsevier Pathway Collection

Set type: genes taking part in a curated pathway
Resource: http://www.transgene.ru/disease-pathways/

Genes (44):
IGF2, PDPK1, MLXIPL, AKT1, IRS2, HGF, IGF1R, SH2B1, DVL1, SH2B2, INS, BGLAP, CREB1, GIPR, STAT5A, NFATC1, SLC2A2, MET, IGF1, EGFR, GLP1R, CTNNB1, PDX1, TCF7L2, AXIN1,
GH1, PRL, GNAS, CDK4, GIP, INSR, FZD7, KCNJ11, CCND1, LEF1, JAK2, MTOR, MYC, PRLR, GSK3B, CCND2, JUN, FOS, RPS6KB1
